# Genital neoplasm

Organism: Homo sapiens
Source: Human Phenotype Ontology gene annotations

A tumor (abnormal growth of tissue) of the genital system.

Genes with this phenotype in their diseases (2):
- STAT6 (signal transducer and activator of transcription 6): Solitary fibrous tumor (ORPHA:2126, occasional)
- NAB2 (NGFI-A binding protein 2): Solitary fibrous tumor (ORPHA:2126, occasional)

Further genes annotated to more specific terms (149):
SMAD4, PSMD12, FOXE1, EPCAM, KRAS, SPRED1, HNF1B, CDKN2A, APC2, BRIP1, GeneID:105259599, MC2R, WWOX, RPS20, FGFR3, AXIN2, PRKAR1A, WRN, PMS1, WT1, BARD1, AR, ZFPM2, LZTR1, CCND1,
STK11, MXI1, RABL3, COQ6, NBN, DHH, ZFHX3, VHL, LMNA, MBD4, PTPN12, EWSR1, APC, DHX37, CTNNB1, NPAT, BRCA2, COL14A1, CDKN1C, TXNRD2, CDC73, BRCA1, POLE, BUB3, MLH3,
MLH1, RAD51D, MSH3, PAX6, BUB1, KLF6, KCNQ1, PALLD, EPHB2, COL4A5, RAD50, CREBBP, KEAP1, BCL10, KIT, COL4A6, EP300, MCC, DCC, CYP11B1, PTPRJ, SOX9, PALB2, SRC, POLD1,
STAR, NR5A1, VAMP7, AAGAB, NR0B1, NTHL1, BUB1B, MRAP, NSD1, BRAF, STAG3, TGFBR2, PIK3CA, SETBP1, CHEK2, WNT10A, ERBB2, PTCH2, MRE11, DOCK8, TLR2, GREM1, OPCML, SRY, SUFU,
CEP57, RNF43, PRKN, PTCH1, CDKN1B, AKT1, ZFTA, BAX, MSH2, MAP3K1, RAD51, BMPR1A, IDH1, KCNQ1OT1, RBBP7, PDGFRL, DICER1, RAD54B, NNT, MNX1, DLC1, SMARCB1, RAD51C, FLCN, MDM2,
TRIP13, TP53, GATA4, FLI1, PTEN, STS, MAD1L1, AURKA, NRAS, RNASEL, FGFR2, CDH1, MSH6, PMS2, MUTYH, ATM, NF2, SEMA4A, SLC6A17, PDE11A, FH, IDH2, IGF2, PLA2G2A

Identifier: HP:0010787
Synonyms: Genital tumor; Genital tumour
Parent terms: is a Abnormality of the genital system; is a Neoplasm of the genitourinary tract
Child terms with annotated genes: Gonadal neoplasm (107); Male reproductive system neoplasm (64); Female reproductive system neoplasm (67)
